# Proopiomelanocortin deficiency

Organism: Homo sapiens
Source: Enrichr library Rare Diseases AutoRIF ARCHS4 Predictions
Set type: genes associated with a disease
Resource: https://amp.pharm.mssm.edu/geneshot/

Genes (200):
AC004980.7, ACKR5, ACP4, ACTN1, AFAP1, AMH, ANTKMT, ARFGAP1, ARHGDIA, ATG101, B3GALT4, BCAR1, BCRP2, BEST1, BLOC1S4, BMP1, BRICD5, CAMTA2, CAVIN1, CD151, CD248, CFAP410, CFD, CGB7, CICP16,
CICP3, CIMAP1A, CKAP4, COL1A1, COPZ2, CREB3L1, CRIM1, CSF1, CSNK1D, CSPG4P10, CSPG4P11, CSPG4P13, CT45A11P, CTB-60B18.10, CTC-281F24.5, CTNS, CTU2, CUL4B, CXCL12, DAB2, DAPK3, DBNL, DEXI, DMPK, DNAAF8,
DNASE1L2, E4F1, EFEMP2, EHD2, EME2, EXT1, EXT2, FIMP1, FKBP10, FNDC8, FOXD4L4, FREY1, FRMD6, FSCN2, FSTL1, FZR1, GAS6, GGA3, GGCX, GGT5, GLIS2, GPC1, GPR179, GREM1, HAGHL,
HDAC10, HGS, HSD17B1P1, IGFBP7, IKBKE, IQCF1, ITGB1, JMJD8, KAZALD1, KB-1582A10.1, KRT8P29, LENEP, LGALS1, LMNA, LMNTD2, LOX, LOXL1, LOXL2, LRFN4, LRRC24, LTBP2, LZTR1, LZTS2, MAP3K12, MARCHF4,
MCCD1, MCRIP2, MFSD12, MPI, MRC2, MRGPRF, MRNIP, MSH4, MSLNL, MXRA8, MYL9, MYOF, MZF1, NAGLU, OR6L2P, P2RX2, P2RY11, PAQR4, PCOLCE, PDCD1LG2, PDLIM7, PEX39, POFUT2, PRAMENP, PRKG2,
PRSS53, PTGER1, PTOV1, RAB11FIP3, RAB11FIP5, RAB26, RAB3IL1, RABL6, RAVER2, RCE1, RCN3, RECQL4, RHBDF1, RIN1, RIPOR1, RNF224, RNF225, RNH1, RP11-147L13.7, RP11-486O13.5, RP11-551L14.7, RP11-55K22.2, RP11-69H7.2, RP4-816N1.8, RPL17P49,
RPS12P2, RTEL1-TNFRSF6B, SCARF2, SH3PXD2A, SHARPIN, SLC12A4, SLC33A2, SLC34A3, SLC35B2, SLC38A10, SLC39A13, SLC9A5, SLFNL1, SORBS3, SPACA4, SPATC1, SPEM1, SPSB2, SSC5D, ST3GAL2, SYDE1, TAGLN, TAS1R3, TEX2, TIGD5,
TIMP2, TMC5, TMEM120B, TMEM184A, TMEM191A, TP53TG3D, TRAM2, TRIM41, TSPAN4, TSSK5P, UCN, VASN, VEGFC, WFIKKN1, WNT5B, ZFP41, ZMYND11, ZMYND15, ZNF276, ZNF324, ZNF446, ZNF513, ZNF629, ZNF646, ZNF79
